# polyadenylation-dependent ncRNA catabolic process

Organism: Schizosaccharomyces pombe
Source: Gene Ontology annotations
Aspect: biological process
Evidence codes: IBA biological aspect of ancestor; IMP mutant phenotype; ISO sequence orthology; NAS non-traceable author statement

The chemical reactions and pathways resulting in the breakdown of a noncoding RNA (ncRNA) molecule, initiated by the enzymatic addition of a sequence of adenylyl residues (polyadenylation) at the 3' end the target ncRNA.

Genes annotated directly (3):
- mtr4 (TRAMP complex ATP-dependent RNA helicase subunit Mtr4): involved in, NAS PMID:17512405; ISO
- cid14 (TRAMP complex poly(A) polymerase subunit Cid14): involved in, IMP PMID:16478992; NAS PMID:17512405; IBA
- air1 (TRAMP complex zinc knuckle subunit Air1): involved in, NAS PMID:17512405; ISO

Complexes and other annotated entities (1):
- TRAMP complex: involved in, NAS PMID:17512405

Identifier: GO:0043634
Parent terms: is a polyadenylation-dependent RNA catabolic process
